Dendritic cell, Epithelium
Homo sapiens, CellMarker 2.0

Cell Ontology: CL:0000451
Papers: Investigating the aetiology of adverse events following HPV vaccination with systems vaccinology. Cellular and molecular life sciences : CMLS 2019 (PMID 30324425) | Spatiotemporal analysis of human intestinal development at single-cell resolution. Cell 2021 (PMID 33406409) | Single-cell transcriptomics applied to emigrating cell from psoriasis elucidate pathogenic versus regulatory immune cell subsets. The Journal of allergy and clinical immunology 2021 (PMID 33932468)
Tissue: Epithelium
Condition: normal

Marker genes (23):
- FLT3 (fms related receptor tyrosine kinase 3): review (PMID 30324425)
- LILRA4 (leukocyte immunoglobulin like receptor A4): experiment (PMID 33406409)
- PTPRC (protein tyrosine phosphatase receptor type C): reported as CD45; review (PMID 30324425)
- LAMP3 (lysosome associated membrane protein 3): experiment (PMID 33932468)
- CIITA (class II major histocompatibility complex transactivator): experiment (PMID 33932468)
- MHC-II: review (PMID 30324425)
- CD80 (CD80 molecule): experiment (PMID 33932468)
- CD207 (CD207 molecule): experiment (PMID 33406409)
- CD40 (CD40 molecule): experiment (PMID 33932468)
- PD1-L2: experiment (PMID 33932468)
- CD209 (CD209 molecule): experiment (PMID 33932468)
- BATF3 (basic leucine zipper ATF-like transcription factor 3): experiment (PMID 33406409)
- PTCRA (pre T cell antigen receptor alpha): experiment (PMID 33406409)
- CD14 (CD14 molecule): experiment (PMID 33932468)
- ITGAX (integrin subunit alpha X): experiment (PMID 33932468); review (PMID 30324425)
- TOP2A (DNA topoisomerase II alpha): experiment (PMID 33406409)
- PD1-L1: experiment (PMID 33932468)
- CD86 (CD86 molecule): experiment (PMID 33932468)
- ITGAE (integrin subunit alpha E): reported as CD103; review (PMID 30324425)
- LY75 (lymphocyte antigen 75): reported as CD205; experiment (PMID 33932468)
- SIRPA (signal regulatory protein alpha): experiment (PMID 33932468)
- IL3RA (interleukin 3 receptor subunit alpha): experiment (PMID 33406409)
- AIF1 (allograft inflammatory factor 1): experiment (PMID 33932468)
